Organism: Homo sapiens
Source: DSigDB
Evidence: Therapeutic Target Database

Inhibitor (4):
- GABRA2 (gamma-aminobutyric acid type A receptor subunit alpha2)
- GABRA3 (gamma-aminobutyric acid type A receptor subunit alpha3)
- GABRA5 (gamma-aminobutyric acid type A receptor subunit alpha5)
- GABRG2 (gamma-aminobutyric acid type A receptor subunit gamma2)

Compound: beta-CCE
